# GSK-3 inhibitor 3

Organism: Homo sapiens
Source: Probes & Drugs

Targets (16):
- AURKA (aurora kinase A): biochemical pActivity 4.77
- AURKB (aurora kinase B): biochemical pActivity 4.96
- BTK (Bruton tyrosine kinase): biochemical pActivity 4.89
- CDK2 (cyclin dependent kinase 2): biochemical pActivity 6.66
- CDK5 (cyclin dependent kinase 5): biochemical pActivity 5.89
- GSK3A (glycogen synthase kinase 3 alpha): cellular pActivity 8.0
- GSK3B (glycogen synthase kinase 3 beta): biochemical pActivity 9.46; cellular pActivity 9.46
- IGF1R (insulin like growth factor 1 receptor): biochemical pActivity 4.77
- JAK1 (Janus kinase 1): biochemical pActivity 4.51
- JAK2 (Janus kinase 2): biochemical pActivity 4.89
- KIT (KIT proto-oncogene, receptor tyrosine kinase): biochemical pActivity 5.25
- MAPK14 (mitogen-activated protein kinase 14): biochemical pActivity 4.64
- MAPT (microtubule associated protein tau): biochemical pActivity 8.0
- PDGFRB (platelet derived growth factor receptor beta): biochemical pActivity 4.43
- PIM1 (Pim-1 proto-oncogene, serine/threonine kinase): biochemical pActivity 6.14
- PRKCQ (protein kinase C theta): biochemical pActivity 4.77
